Organism: Homo sapiens
Source: miEAA, GO Annotations indirect mature

microRNAs (10):
- hsa-miR-328-3p
- hsa-miR-26b-5p
- hsa-miR-149-5p
- hsa-miR-484
- hsa-miR-92a-3p
- hsa-miR-197-3p
- hsa-miR-99a-5p
- hsa-miR-193b-3p
- hsa-miR-550a-3p
- hsa-miR-148b-3p

microRNA set: skeletal muscle acetylcholine-gated channel clustering (GO:0071340)
